Organism: Homo sapiens
Source: Enrichr library Rummagene signatures
Set type: gene sets mined from supplementary tables of open-access papers
Resource: https://rummagene.com/

Labelled up (62):
WARS1, PSG4, GBP2, SSPN, CD274, LIPG, LGALS9, IFIH1, IFI30, UBE2L6, ATP6V0A4, LGALS9C, PARP14, UBD, PARP9, PPP3CA, IL18BP, OAS2, APOL1, CX3CL1, GBP1, CEACAM1, CXCL11, APOL3, LAP3,
LGALS3BP, PSG6, MX1, IFI44L, PLA1A, PSG1, IFI35, PSG3, SLC25A28, C1S, RABL3, CFH, CXCL9, DTX3L, APOL2, GIMAP7, CEACAM7, PSG8, VAMP5, GBP3, MX2, IL23A, GATA5, MLKL, CXCL10,
SAMHD1, BATF2, CEACAM5, APOL4, LGALS9B, CASP1, SERPING1, TNFSF10, PSG7, SAMD9L, PSG9, CEACAM6

Set: PMC4731966-13195 2015 167 MOESM9 ESM.xlsx-SANA IFNG Up-Unnamed 1
Study: PMC4731966
